Nilvadipine
Homo sapiens, Harmonizome dataset DrugBank Drug Targets

Link: http://www.drugbank.ca/drugs/DB06712
Set type: drug
Association: protein-drug associations by manual literature curation
Measurement: association by literature curation

Genes (7):
CACNA1C, CACNA1D, CACNA1S, CACNA2D1, CACNA2D3, CACNB2, CYP2A6
